Relations of Homo sapiens SAP130 in curated interaction databases, through Pathway Commons

SAP130 interacts with ACTA1 (BioGRID) [PMID 35831314]; ACTB (BioGRID) [PMID 35831314]; AR (IntAct/BioGRID) [PMID 33640491]; ARID4A (BioGRID) [PMID 33961781]; ARID4B (BioGRID) [PMID 12724404, 24981860, 26344197, 35831314]; ASF1A (BioGRID) [PMID 34079125]; BCCIP (BioGRID) [PMID 35831314]; BCL11A (BioGRID) [PMID 24981860]; BCL11B (BioGRID) [PMID 24981860]; BPTF (BioGRID) [PMID 24981860]; BRD4 (BioGRID) [PMID 32416067, 35987950]; BRMS1L (BioGRID) [PMID 24981860]; BRPF3 (BioGRID) [PMID 31753913]; C17orf49 (BioGRID) [PMID 24981860]; C1QBP (BioGRID) [PMID 35831314]; C9orf78 (BioGRID) [PMID 35241646]; CBX3 (BioGRID) [PMID 34079125]; CCR9 (IntAct/BioGRID) [PMID 28298427]; CCT5 (BioGRID) [PMID 35831314]; CDC37 (BioGRID) [PMID 35831314]; CDK2AP1 (BioGRID) [PMID 24981860]; CFL2 (BioGRID) [PMID 35831314]; CHAF1A (BioGRID) [PMID 24981860]; CHD3 (BioGRID) [PMID 24981860]; CHD5 (BioGRID) [PMID 24981860].
SAP130 interacts with CIC (BioGRID) [PMID 29844126]; COPS5 (BioGRID) [PMID 18173839]; CRYAA (BioGRID) [PMID 33961781]; CUL1 (BioGRID) [PMID 18173839]; CUL2 (BioGRID) [PMID 18173839]; CUL4A (BioGRID) [PMID 18173839]; CUL4B (BioGRID) [PMID 25189618, 34026424]; DAXX (BioGRID) [PMID 33961781]; DDA1 (BioGRID) [PMID 37689310]; DDB1 (BioGRID) [PMID 25189618]; DKK2 (BioGRID) [PMID 33961781]; DYNLL1 (BioGRID) [PMID 35831314]; DYNLT1 (BioGRID) [PMID 26638075]; EED (BioGRID) [PMID 24981860]; ELF2 (IntAct/BioGRID) [PMID 35140242]; ELOB (BioGRID) [PMID 18173839]; EMD (BioGRID) [PMID 17620012]; EN1 (IntAct/BioGRID) [PMID 35140242]; ESR2 (BioGRID) [PMID 29509190]; FHL2 (BioGRID) [PMID 33961781]; FOXK1 (IntAct/BioGRID) [PMID 25609649]; FOXK2 (IntAct/BioGRID) [PMID 25609649, 27773593]; G3BP1 (BioGRID) [PMID 35831314]; GARS1 (BioGRID) [PMID 35831314]; GATA2 (IntAct/BioGRID) [PMID 35140242].
SAP130 interacts with GATAD1 (BioGRID) [PMID 24981860, 26841866]; GATAD2A (BioGRID) [PMID 24981860]; GATAD2B (BioGRID) [PMID 24981860]; GOLGA2 (IntAct/BioGRID) [PMID 29568061]; GPS1 (BioGRID) [PMID 18173839]; H1-1 (BioGRID) [PMID 35831314]; H2AX (BioGRID) [PMID 28242625]; H3-3A (BioGRID) [PMID 17403666]; H3-3B (BioGRID) [PMID 17403666]; H4C1 (BioGRID) [PMID 30804502]; H4C11 (BioGRID) [PMID 30804502]; H4C12 (BioGRID) [PMID 30804502]; H4C13 (BioGRID) [PMID 30804502]; H4C14 (BioGRID) [PMID 30804502]; H4C15 (BioGRID) [PMID 30804502]; H4C16 (BioGRID) [PMID 30804502]; H4C2 (BioGRID) [PMID 30804502]; H4C3 (BioGRID) [PMID 30804502]; H4C4 (BioGRID) [PMID 30804502]; H4C5 (BioGRID) [PMID 30804502]; H4C6 (BioGRID) [PMID 30804502]; H4C8 (BioGRID) [PMID 30804502]; H4C9 (BioGRID) [PMID 30804502]; HAT1 (BioGRID) [PMID 24981860]; HBP1 (BioGRID) [PMID 29911972].
SAP130 interacts with HDAC1 (IntAct/BioGRID) [PMID 9885572, 12724404, 23752268, 26496610, 28514442, 33961781 and 2 more]; HDAC2 (IntAct/BioGRID) [PMID 9885572, 12724404, 23752268, 26949739, 35271311, 35831314]; HECTD1 (BioGRID) [PMID 29511261]; HMGXB4 (BioGRID) [PMID 24981860]; HNF1A (IntAct/BioGRID) [PMID 35140242]; HNF1B (IntAct/BioGRID) [PMID 35140242]; HNF4A (IntAct/BioGRID) [PMID 35140242]; HNRNPK (BioGRID) [PMID 35831314]; HNRNPL (BioGRID) [PMID 28611215]; HNRNPU (BioGRID) [PMID 35831314]; IARS1 (BioGRID) [PMID 35831314]; ING1 (BioGRID) [PMID 33961781]; ING2 (IntAct/BioGRID) [PMID 16387653, 28514442, 33961781]; KAT2A (HPRD) [PMID 11438666]; KIF20A (IntAct/BioGRID) [PMID 26496610]; KLF1 (HPRD) [PMID 12724404]; KLF10 (IntAct/BioGRID) [PMID 35140242]; KLF15 (IntAct/BioGRID) [PMID 35140242]; KLF16 (IntAct/BioGRID) [PMID 35140242]; KLF3 (IntAct/BioGRID) [PMID 35140242]; KLF8 (IntAct/BioGRID) [PMID 35140242]; KLF9 (IntAct/BioGRID) [PMID 35140242]; LARP1 (BioGRID) [PMID 35831314]; LIN37 (BioGRID) [PMID 24981860]; LIN9 (BioGRID) [PMID 24981860].
SAP130 interacts with LMNA (BioGRID) [PMID 35831314]; LURAP1 (BioGRID) [PMID 33961781]; MAX (IntAct/BioGRID) [PMID 25609649, 33961781]; MBD2 (BioGRID) [PMID 24981860]; MBD3 (BioGRID) [PMID 24981860]; MCM2 (BioGRID) [PMID 35831314]; MCM4 (BioGRID) [PMID 35831314]; MCM6 (BioGRID) [PMID 35831314]; MTA1 (BioGRID) [PMID 24981860]; MTA2 (BioGRID) [PMID 24981860]; MTA3 (BioGRID) [PMID 24981860]; MTF2 (BioGRID) [PMID 24981860]; MXD1 (IntAct/BioGRID) [PMID 26186194, 28514442, 33961781]; MXD3 (IntAct/BioGRID) [PMID 28514442, 33961781]; MYBL2 (BioGRID) [PMID 24981860]; MYC (BioGRID) [PMID 12660246, 30415952]; NANOG (BioGRID) [PMID 26687479]; NFIC (IntAct/BioGRID) [PMID 35140242]; NFIX (IntAct/BioGRID) [PMID 35140242]; NPM1 (BioGRID) [PMID 18212063]; NR2C2 (BioGRID) [PMID 30463901]; NUP35 (BioGRID) [PMID 32344865]; NUP50 (BioGRID) [PMID 34079125]; PAX6 (IntAct/BioGRID) [PMID 35140242]; PAX7 (IntAct/BioGRID) [PMID 35140242].
SAP130 interacts with PAX9 (IntAct/BioGRID) [PMID 35140242]; PHF1 (BioGRID) [PMID 24981860]; PHF23 (IntAct/BioGRID) [PMID 28514442, 33961781]; PML (BioGRID) [PMID 18212063]; PRDM5 (IntAct/BioGRID) [PMID 28514442]; PRKAR1A (BioGRID) [PMID 35831314]; PSMD11 (BioGRID) [PMID 35831314]; PSMD12 (BioGRID) [PMID 35831314]; PWWP2A (BioGRID) [PMID 24981860]; RARA (BioGRID) [PMID 18212063]; RBBP4 (BioGRID) [PMID 33961781, 35831314]; RBBP7 (IntAct/BioGRID) [PMID 26186194, 28514442, 33961781, 35831314]; RNF113A (BioGRID) [PMID 35819319]; RPAP3 (BioGRID) [PMID 35831314]; RPL29 (BioGRID) [PMID 35831314]; SAP25 (BioGRID) [PMID 16449650]; SAP30 (IntAct/BioGRID) [PMID 24981860, 26496610, 33961781, 35831314]; SF3B1 (BioGRID) [PMID 18173839]; SFN (BioGRID) [PMID 35831314]; SHPRH (BioGRID) [PMID 24981860]; SIN3A (BioGRID) [PMID 12724404, 26344197, 35831314]; SIN3B (IntAct/BioGRID) [PMID 24981860, 26496610, 33961781]; SINHCAF (IntAct/BioGRID) [PMID 22865885, 28514442, 33961781]; SMAD3 (BIND/IntAct/BioGRID/HPRD) [PMID 15231748]; SMARCA1 (BioGRID) [PMID 24981860].
SAP130 interacts with SMS (BioGRID) [PMID 35831314]; SNRPD1 (BioGRID) [PMID 35831314]; SOX2 (IntAct/BioGRID) [PMID 23667531, 28794006, 35140242]; SOX5 (IntAct/BioGRID) [PMID 35140242]; SOX6 (IntAct/BioGRID) [PMID 35140242]; SP1 (IntAct/BioGRID) [PMID 35140242]; SP7 (IntAct/BioGRID) [PMID 35140242]; SSB (BioGRID) [PMID 35831314]; SUDS3 (BioGRID) [PMID 12724404, 24981860, 35831314]; SUPT3H (BioGRID) [PMID 23044487]; SYN1 (IntAct/BioGRID) [PMID 26496610]; TAF10 (BioGRID) [PMID 17375202, 22939629]; TAF3 (BioGRID/HPRD) [PMID 11438666]; TBXT (IntAct/BioGRID) [PMID 35140242]; TCTE1 (IntAct) [PMID 26638075]; TERF2IP (BioGRID) [PMID 34079125]; TFAP4 (BioGRID) [PMID 19505873]; TGIF2 (BioGRID) [PMID 33961781]; TGIF2LX (BioGRID) [PMID 33961781]; TIPARP (BioGRID) [PMID 35439318]; TLE3 (BioGRID) [PMID 37689310]; TLX1 (IntAct/BioGRID) [PMID 35140242]; TNFRSF1B (BioGRID) [PMID 33961781]; TP53BP1 (IntAct/BioGRID) [PMID 29656893]; TPX2 (IntAct/BioGRID) [PMID 26496610].
SAP130 interacts with USP7 (IntAct/BioGRID) [PMID 35044719]; VHL (BioGRID) [PMID 18173839]; VIRMA (BioGRID) [PMID 29507755]; YWHAB (BioGRID) [PMID 35831314]; YWHAE (BioGRID) [PMID 35831314]; ZNF219 (BioGRID) [PMID 24981860]; ZNF512B (BioGRID) [PMID 24981860]; ZNF704 (IntAct/BioGRID) [PMID 28514442, 33961781]; ZRANB2 (BioGRID) [PMID 35831314].
SAP130 is in a complex with ACTB (CORUM) [PMID 17620012]; ARID4A (IntAct/CORUM) [PMID 11238380, 14559996, 14681455, 16387653, 20142042, 24189169 and 1 more]; ARID4B (IntAct/CORUM) [PMID 9885572, 11238380, 12724404, 14559996, 14681455, 16449650 and 3 more]; ATXN7 (CORUM) [PMID 18838386]; ATXN7L3 (CORUM) [PMID 18838386]; BANF1 (CORUM) [PMID 17620012]; BANF2 (CORUM) [PMID 17620012]; BCCIP (CORUM) [PMID 17620012]; BRMS1 (IntAct/CORUM) [PMID 11238380, 14559996, 14681455, 16387653, 20142042, 24189169 and 1 more]; BRMS1L (IntAct/CORUM) [PMID 11238380, 14559996, 14681455, 16387653, 20142042, 24189169 and 1 more]; C1QBP (CORUM) [PMID 17620012]; CDC37 (CORUM) [PMID 17620012]; EMD (CORUM) [PMID 17620012]; ENY2 (CORUM) [PMID 18838386]; G3BP1 (CORUM) [PMID 17620012]; H1-1 (CORUM) [PMID 17620012]; H3C1 (CORUM) [PMID 17620012]; H3C10 (CORUM) [PMID 17620012]; H3C11 (CORUM) [PMID 17620012]; H3C12 (CORUM) [PMID 17620012]; H3C2 (CORUM) [PMID 17620012]; H3C3 (CORUM) [PMID 17620012]; H3C4 (CORUM) [PMID 17620012]; H3C6 (CORUM) [PMID 17620012]; H3C7 (CORUM) [PMID 17620012].
SAP130 is in a complex with H3C8 (CORUM) [PMID 17620012]; HDAC1 (IntAct/CORUM) [PMID 9885572, 11238380, 12724404, 14559996, 14681455, 16387653 and 4 more]; HDAC2 (IntAct/CORUM) [PMID 9885572, 11238380, 12724404, 14559996, 14681455, 16387653 and 4 more]; HNRNPK (CORUM) [PMID 17620012]; HNRNPU (CORUM) [PMID 17620012]; ING1 (IntAct) [PMID 11238380, 14559996, 14681455, 20142042, 24189169, 33800128]; ING2 (IntAct/CORUM) [PMID 11238380, 14559996, 14681455, 16387653, 20142042, 24189169 and 1 more]; KAT2A (CORUM) [PMID 18838386]; LMNA (CORUM) [PMID 17620012]; LMNB1 (CORUM) [PMID 17620012]; LSM2 (CORUM) [PMID 17620012]; LSM8 (CORUM) [PMID 17620012]; MCM2 (CORUM) [PMID 17620012]; MCM4 (CORUM) [PMID 17620012]; MCM6 (CORUM) [PMID 17620012]; NMI (CORUM) [PMID 17620012]; OGT (IntAct) [PMID 11238380, 14559996, 14681455, 20142042, 24189169, 33800128]; RB1 (CORUM) [PMID 17620012]; RBBP4 (IntAct/CORUM) [PMID 9885572, 11238380, 12724404, 14559996, 14681455, 16387653 and 4 more]; RBBP7 (IntAct/CORUM) [PMID 9885572, 11238380, 12724404, 14559996, 14681455, 16387653 and 4 more]; RBL2 (CORUM) [PMID 17620012]; SAP18 (CORUM) [PMID 16449650]; SAP25 (CORUM) [PMID 16449650]; SAP30 (IntAct/CORUM) [PMID 9885572, 11238380, 12724404, 14559996, 14681455, 16387653 and 4 more]; SAP30L (IntAct) [PMID 11238380, 14559996, 14681455, 20142042, 24189169, 33800128].
SAP130 is in a complex with SGF29 (CORUM) [PMID 18838386]; SIN3A (IntAct/CORUM) [PMID 9885572, 11238380, 12724404, 14559996, 14681455, 16387653 and 4 more]; SIN3B (IntAct) [PMID 11238380, 14559996, 14681455, 20142042, 24189169, 33800128]; SINHCAF (IntAct) [PMID 11238380, 14559996, 14681455, 20142042, 24189169, 33800128]; SNRPD1 (CORUM) [PMID 17620012]; SSB (CORUM) [PMID 17620012]; SUDS3 (IntAct/CORUM) [PMID 11238380, 12724404, 14559996, 14681455, 16387653, 16449650 and 3 more]; SUPT20H (CORUM) [PMID 18838386]; SUPT3H (CORUM) [PMID 18838386]; SUPT7L (CORUM) [PMID 18838386]; TADA1 (CORUM) [PMID 18838386]; TADA2B (CORUM) [PMID 18838386]; TADA3 (CORUM) [PMID 18838386]; TAF10 (CORUM) [PMID 18838386]; TAF12 (CORUM) [PMID 18838386]; TAF5L (CORUM) [PMID 18838386]; TAF6L (CORUM) [PMID 18838386]; TAF9 (CORUM) [PMID 18838386]; TET1 (IntAct) [PMID 11238380, 14559996, 14681455, 20142042, 24189169, 33800128]; TRRAP (CORUM) [PMID 18838386]; USP22 (CORUM) [PMID 18838386]; YWHAB (CORUM) [PMID 17620012]; YWHAE (CORUM) [PMID 17620012]; ZRANB2 (CORUM) [PMID 17620012].